Organism: Homo sapiens
Source: miEAA, miRTarBase mature

microRNAs (40):
- hsa-let-7c-5p
- hsa-let-7e-3p
- hsa-let-7f-5p
- hsa-let-7i-5p
- hsa-miR-1224-3p
- hsa-miR-1281
- hsa-miR-1306-5p
- hsa-miR-132-5p
- hsa-miR-1343-5p
- hsa-miR-149-3p
- hsa-miR-196b-5p
- hsa-miR-219b-5p
- hsa-miR-3116
- hsa-miR-3150a-3p
- hsa-miR-3175
- hsa-miR-342-5p
- hsa-miR-3689d
- hsa-miR-3690
- hsa-miR-423-3p
- hsa-miR-4254
- hsa-miR-4286
- hsa-miR-4485-5p
- hsa-miR-4664-5p
- hsa-miR-4728-5p
- hsa-miR-491-5p
- hsa-miR-6134
- hsa-miR-668-5p
- hsa-miR-6732-5p
- hsa-miR-6752-5p
- hsa-miR-6763-5p
- hsa-miR-6785-5p
- hsa-miR-6825-5p
- hsa-miR-6842-5p
- hsa-miR-6851-5p
- hsa-miR-6883-5p
- hsa-miR-7110-5p
- hsa-miR-7847-3p
- hsa-miR-92a-2-5p
- hsa-miR-93-5p
- hsa-miR-939-5p

microRNA set: GPS1
